erythrocyte differentiation
Homo sapiens, Harmonizome dataset GO Biological Process Annotations 2015

The process in which a myeloid precursor cell acquires specializes features of an erythrocyte. (Gene Ontology, GO_0030218)

Link: http://amigo.geneontology.org/amigo/term/GO:0030218
Set type: biological process

Genes (51):
- ZFPM1 (zinc finger protein, FOG family member 1)
- NFE2L1 (NFE2 like bZIP transcription factor 1)
- LYN (LYN proto-oncogene, Src family tyrosine kinase)
- ACIN1 (apoptotic chromatin condensation inducer 1)
- CASP3 (caspase 3)
- EPAS1 (endothelial PAS domain protein 1)
- RPS19 (ribosomal protein S19)
- HIPK2 (homeodomain interacting protein kinase 2)
- ADD1 (adducin 1)
- SMAD5 (SMAD family member 5)
- TRIM10 (tripartite motif containing 10)
- DNASE2 (deoxyribonuclease 2, lysosomal)
- GATA1 (GATA binding protein 1)
- GATA3 (GATA binding protein 3)
- INHA (inhibin subunit alpha)
- ETV2 (ETS variant transcription factor 2)
- TGFBR3 (transforming growth factor beta receptor 3)
- CEBPG (CCAAT enhancer binding protein gamma)
- PTPN2 (protein tyrosine phosphatase non-receptor type 2)
- SLC25A38 (solute carrier family 25 member 38)
- PKNOX1 (PBX/knotted 1 homeobox 1)
- ATP5IF1 (ATP synthase inhibitory factor subunit 1)
- FECH (ferrochelatase)
- SFXN1 (sideroflexin 1)
- EXOC6 (exocyst complex component 6)
- BMP4 (bone morphogenetic protein 4)
- FLVCR1 (FLVCR choline and heme transporter 1)
- RB1 (RB transcriptional corepressor 1)
- KMT2E (lysine methyltransferase 2E (inactive))
- VEGFA (vascular endothelial growth factor A)
- KLF1 (KLF transcription factor 1)
- JAK3 (Janus kinase 3)
- SP3 (Sp3 transcription factor)
- DYRK3 (dual specificity tyrosine phosphorylation regulated kinase 3)
- JAK2 (Janus kinase 2)
- SMARCA4 (SWI/SNF related BAF chromatin remodeling complex subunit ATPase 4)
- SPI1 (Spi-1 proto-oncogene)
- KIT (KIT proto-oncogene, receptor tyrosine kinase)
- SP1 (Sp1 transcription factor)
- THRA (thyroid hormone receptor alpha)
- TCEA1 (transcription elongation factor A1)
- ALAS2 (5'-aminolevulinate synthase 2)
- NCOR1 (nuclear receptor corepressor 1)
- ADAR (adenosine deaminase RNA specific)
- MB (myoglobin)
- RCOR1 (REST corepressor 1)
- RPS14 (ribosomal protein S14)
- ID2 (inhibitor of DNA binding 2)
- INHBA (inhibin subunit beta A)
- IKZF1 (IKAROS family zinc finger 1)
- TAL1 (TAL bHLH transcription factor 1, erythroid differentiation factor)
